Disease: thyroid gland disease
Species: Danio rerio
Database: Alliance of Genome Resources disease annotations
Description: An endocrine system disease that is located in the thyroid.
Identifier: DOID:50
Synonyms: Thyroid Disease; Thyroid Diseases
Parent terms: is a endocrine system disease
Child terms with annotated genes: goiter (80); hypothyroidism (164); hyperthyroxinemia (5); euthyroid sick syndrome (1); thyroiditis (41); hyperthyroidism (129); thyroid malformation (1); Thyroid Neoplasms (67)
Further genes annotated only to more specific terms: 324
Evidence codes: IEA electronic annotation

Associated genes (20):
- braf (B-Raf proto-oncogene, serine/threonine kinase): implicated via orthology, IEA based on BRAF (Hsa)
- cdk1 (cyclin dependent kinase 1): marker via orthology, IEA based on Cdk1 (Rno)
- cdkn1a (cyclin dependent kinase inhibitor 1A): marker via orthology, IEA based on Cdkn1a (Rno)
- cp (ceruloplasmin): marker via orthology, IEA based on Cp (Rno)
- dio1 (iodothyronine deiodinase 1): implicated via orthology, IEA based on DIO1 (Hsa)
- golga5 (golgin A5): implicated via orthology, IEA based on GOLGA5 (Hsa)
- lama2 (laminin subunit alpha 2): marker via orthology, IEA based on Lama2 (Rno)
- minpp1a (multiple inositol-polyphosphate phosphatase 1a): implicated via orthology, IEA based on MINPP1 (Hsa)
- minpp1b (multiple inositol-polyphosphate phosphatase 1b): implicated via orthology, IEA based on MINPP1 (Hsa)
- ptena (phosphatase and tensin homolog A): marker via orthology, IEA based on PTEN (Hsa) | implicated via orthology, IEA based on PTEN (Hsa)
- ptenb (phosphatase and tensin homolog B): implicated via orthology, IEA based on PTEN (Hsa) | marker via orthology, IEA based on PTEN (Hsa)
- rap1gapa (RAP1 GTPase activating protein a): marker via orthology, IEA based on RAP1GAP (Hsa)
- rap1gapb (RAP1 GTPase activating protein b): marker via orthology, IEA based on RAP1GAP (Hsa)
- rapgef3 (Rap guanine nucleotide exchange factor (GEF) 3): marker via orthology, IEA based on RAPGEF3 (Hsa)
- secisbp2 (SECIS binding protein 2): implicated via orthology, IEA based on SECISBP2 (Hsa)
- si:ch211-226m16.2 (si:ch211-226m16.2): marker via orthology, IEA based on CHI3L1 (Hsa)
- sod2 (superoxide dismutase 2, mitochondrial): implicated via orthology, IEA based on SOD2 (Hsa)
- spp1 (secreted phosphoprotein 1): implicated via orthology, IEA based on SPP1 (Hsa)
- tert (telomerase reverse transcriptase): implicated via orthology, IEA based on TERT (Hsa)
- tg (thyroglobulin): implicated via orthology, IEA based on TG (Hsa)
